Factor: RUNX2 (RUNX family transcription factor 2)
Organism: Homo sapiens
Source: GTRD 20.06 (part 5 of 7)
Method: at least one ChIP-seq meta-cluster of the factor in the promoter, -1000 to +100 bp from the transcription start site

Bound genes, continued:
CISD3, PMS2P1, FAS, AD000671.3, LOC124902860, EIF4EBP2, GPRC5C, GABBR1, VPS37C, DIAPH3, ENSG00000281620, ZKSCAN2, MYO19, TRMT1L, SSBP2, PPFIA2, POP4, GPR63, ENSG00000266858, FKBP1B, RFWD3, MIEN1, ATP5F1C, ENSG00000199927, LRIG3,
CMTM6, RN7SL380P, DYNC2LI1, SEMA3A, MAP3K3, FAM50B, THUMPD2, P4HTM, HSPA5-DT, ENSG00000263748, RNU7-38P, UBE2N, JPX, SUGT1-DT, KANSL3, LRRC8D, CCR5AS, DHX9, MVK, PYROXD2, LINC02487, GDF6, ENSG00000253552, ERMP1, AC011005.4,
FXYD3, QTMAN, B9D2, TMEM14B, ENSG00000230695, ZNF271P, TBC1D1, ENSG00000227179, LOC101929609, GPAM, RPH3A, TENT5A, USP21, LINC00365, BTBD1, MIRLET7I, WDR1, B3GALT5-AS1, AC098934.4, LINC00863, AL139142.1, GRAMD1A, USP6NL, RELL2, LOC105370792,
PUS1, AL138995.1, PPT1, FAT3, ENDOD1, ENSG00000256310, UBAC2-AS1, PDCD10, ERBB4, SHOC2, ACVR1C, ERAL1, DENND3-AS1, KAZALD1-DT, ATG2A, PRAME-AS, SLC61A1, SVBP, RAB15, H2BC10, SPINT1, MIR5091, TOLLIP, SNORA70E, ZNF205,
MTND6P18, ETS1, PDLIM5, LINC01414, ENSG00000233529, MGMT, SKA2, KITLG, MIR1470, FANCA, CFLAR, LRRK2, CEP63, DCTN5, KIF16B, TYK2, AC092265.1, KTI12, RNVU1-15, TMEM117, ENSG00000253125, AC099524.1, TRIM15, COPS7B, NRN1L,
UCK1, RUNDC3B, ENSG00000179277, ENSG00000237753, ENSG00000226886, BTBD19, RPL29P29, RNU6-351P, ENSG00000283528, CYP2U1, GMPS, SPCS3, CKS2, TAFA4, ZDHHC7, RPS20P28, ENSG00000259827, IRAG1-AS1, PLPP7, SERPIND1, GFPT1, UBXN6, AC027801.1, ZFAND4, AK1,
ATXN2L, AC007513.1, KRTAP6-1, RNU4ATAC, SNRPA1-DT, DNAAF11, ENSG00000250971, PRDX3, RABEP1, ECD, FCHO1, ENSG00000248015, CHCHD7, FNDC1, SYT14, LINC01447, ENSG00000281162, IMPDH1, AC011603.3, RPP25L, COPZ1, MAP3K2, AC021594.2, AC006946.3, MISP3,
AP002358.1, SHISA9, ZNF687, CCNK, DMD, PEX11G, ENSG00000258101, CHCHD4, SH3GL1, ENSG00000224505, CREB3L4, FKTN-AS1, AL359715.1, ENSG00000274922, TXNDC11, ABCB1, ENY2, SUV39H2, RIMS1, FIBCD1, LINC02481, ERBB2, MAD1L1, ENSG00000232768, AL132801.1,
SLC39A5, ZDHHC4, AC093503.1, C13orf46, ELAPOR1, IPO4, KLHL28, OR8B10P, WDR72, TMEM86A, AC015849.2, ENSG00000283620, AUTS2, R3HDM1, LYZ, TMEM201, A4GALT, ZCCHC7, PARP3, XPO6, HNF4G, CX3CL1, ENSG00000278922, PLAT, SPEF1,
MIR7974, LDB2, MDC1, APTR, GTF3C5, RBM33, TEX10, GALNT6, GNGT2, ENSG00000270434, AC017015.2, CHD6, SGO1, AC020978.5, EIF1AX, ENSG00000280968, DNASE1, IQCE, RGR, RANBP9, INO80C, FGFR4, ZNF451, UBN2, HELLS,
IL19, CCL19, SRD5A1, RPL7A, C16orf46, FBXW4, ENSG00000250762, RIOX2, NUB1, ANLN, ENSG00000231802, MGP, BCRP4, GFM1, CCNG2, HMCN1, CDC123, ZFX-AS1, FLCN, PFDN2, ZFPM2, NKX2-3, VIPAS39, KHNYN, ADAMTS9,
ENSG00000280326, ENOPH1, MYMK, TTYH3, AC007497.1, TMC5, AL139022.2, MICOS10, AC087388.1, SH2D1A, INSIG1, ENSG00000279853, HCST, BTBD9, WAC, GGPS1, HERPUD2, P4HA1, FLT3LG, TOMM70, UNC13D, SNX16, RAPH1, CACNB1, ERN1,
ENSG00000120709, DHRS3, DAP3, AC005486.1, LINC01410, P2RX5-TAX1BP3, PLEKHA1, ENSG00000233825, AC034238.2, PGAP2, ANKRD22, ENSG00000279539, LINC02611, PPID, RILPL1, CTSD, BRD4, LOC124901122, PSME2, RHBDF2, WNT5A, ENSG00000267740, ENSG00000255059, PRMT3, ADH6,
AC027449.1, ENSG00000225925, SEPHS1, SYNJ1, NFE2, FSCN1, ENSG00000242088, LACTB, OSTF1, H4C16, SLC44A1, AC126763.1, KTN1-AS1, ERMN, ABCG4, ZNF778-DT, RBM8A, ABHD11, TESPA1, ARMH3, ENSG00000275674, HERPUD2-AS1, ENSG00000274293, EIF3K, FAM114A2,
GDE1, UPP2, LINC03062, PCDHA8, ENSG00000275198, EN2-DT, ENSG00000275811, TNRC6C, WASHC4, DKK1, FBXO16, BLCAP, RFX4, SLC25A12, WBP11, UBXN10-AS1, PPP4R1, INTS8, DHX37, ORAI1, SKP1, ENSG00000276958, MIR550A2, UMODL1-AS1, CCDC88C-DT,
WDR76, LSM5, ENSG00000261719, ANAPC5, GTF2H4, SLC25A14, MFSD11, MBD6, Z93241.1, SYNGR4, BTF3L4, CFAP96, CGRRF1, ENSG00000280212, SELENOH, ENSG00000141979, WDFY3, CCDC88B, ETF1, LRRC37A5P, PCYOX1L, GRB7, ADGRD1, SSUH2, GEMIN8,
RNU6-501P, AC010205.1, TSC22D2, PLXNB2, KEAP1, PROM1, SH3KBP1, DDX54, RN7SL391P, EVA1A-AS, SMIM14, ZNF391, PADI2, AC093915.1, LINC01140, TM2D1, TEX264, ACO1, PHKA2, RIN1, MAP3K5, AC092422.1, QTRT2, LOC105372295, ABR,
NMT2, UBE2V1P4, CAPN13, LRRC71, ASB10, LGI3, TTC38, CINP, ATXN7L3, ENSG00000265028, SEMA6A, TINAGL1, ENSG00000227011, ARPP21, DNAJC17, HPRT1, HSP90AB1, GTF2IP4, CD99L2, MRPS14, SIRPG, ENSG00000235280, ENSG00000248121, CDH24, PRC1,
CYMP-AS1, SCAMP1-AS1, ACOX1, LINC01635, LMO2, CHI3L1, GNB4, MCM3, RN7SL2, PHLDA1-AS1, MOSPD3, HAPSTR2, AC021594.1, HK3, ENSG00000246627, RC3H1-DT, DMRT2, MGAT4C, AL445471.2, YKT6, NDUFV1-DT, SYS1-DBNDD2, FLJ46284, PFDN4, IZUMO1,
LYRM4, LOC124909376, ENSG00000223475, LOC196469, CARD14, EBLN3P, MARCHF10-DT, WDR77, SRM, LYPD6, DCTN6, IL3, UBXN1, BTG3, ZER1, RNY3P11, WDR83OS, ULK1, FAM3C, SUGCT, FRG1BP, MTATP6P10, SNORD114-18, SCAMP5, ENSG00000277867,
SLC16A3, CDIPTOSP, ENSG00000150526, VEGFB, LINC01391, USP16, TMBIM4, NTN3, TSPAN7, OSM, LINC01750, AC100871.2, SSR4P1, ENSG00000254854, ENSG00000270982, MIER1, TRMT2A, CATSPERE, UFL1, MIR1197, GTF2A1, LAMA2, ENSG00000224565, RPS26P21, ENSG00000240429,
AC137936.1, FBXO42, TSPAN4, CDKN2B-AS1, MYBPH, SLC6A8, TSEN15, BCL7B, OSR2, AC098614.1, PGGT1B, KRT18, PRPF19, FAM76B, GRM4, ZNF174, CDC16, CDPF1, ENSG00000279901, KPNA4, FER1L6-AS1, MYH9-DT, FAU, ASB9, KIF6,
SMC3, ZNRD2, RPRD1A, NAPRT, CKAP2-DT, ST13, CPSF7, CSF2RB, PTCD1, AL356017.1, CLPS, HTRA2, TMEM150C, PRRG4, TMOD1, TTI1, ENSG00000213122, PTPRH, PNPO, RPS20, VAC14, FNTA, AL080317.1, PPP6R3, GINS2,
AC026740.1, AC007991.2, AC078929.1, TMEM232, TMEM127, RPL30P12, HIBCH, TIMELESS, IL17REL, PITPNM1, FAM241B, PPIL2, PURB, PICK1, MRPL36, ENSG00000225745, BBS9, AL159169.3, CLPTM1, NFRKB, KANSL1-AS1, TRIM34, KIAA1958, TK2, ENSG00000253669,
ENSG00000259984, BOD1L1, TOP1, PEX11A, ENSG00000228173, ENSG00000254887, IGHD3-22, FUCA1, VMA22, MSL2, SIX5, ENSG00000277830, SAV1, ENPP5, CRYBA1, TSG101, AC022537.1, NAGPA-AS1, BANK1, PSMA3, POPDC1-AS1, ENSG00000283064, MRTFB, LOC101928450, SLC25A51,
ZYX, NECAP2, ZCCHC24, ZNF585B, DLG1-AS1, ZNF622, ENSG00000261759, ENSG00000197182, TYW5, AL583722.3, AC002347.1, EMC3, HID1, BBC3, ITM2C, COL6A2, TSPAN3, SPATA17, MYO3B-AS1, PPP1R21, PLAA, WBP1, CAGE1, RNF10, OXNAD1,
CDC42SE2, LOC105378933, ALG2, CUL5, MRPL4, BGLAP, SLC28A3-AS1, ENSG00000263917, ENSG00000259635, LINC02218, ENSG00000263307, QARS1, MITF, ZSCAN5A-AS1, CTDSPL, SELENBP1, DDX39B, TMEM54, RNU6-24P, SRSF11, CFAP92, LRRC37A6P, MAG, MAPKAPK5-AS1, LOC124904695,
RNU6-1095P, AC107980.1, NAPSB, TBC1D5, CCZ1, TMEM129, M1AP, RAB35-AS1, COX7C, FAM229B, DSCC1, ENSG00000122043, MYOF, DARS1, PIGS, PSMB8-AS1, S100A2, KIF26A, AP1G2, RBAK-RBAKDN, SLC9A5, MIR4482, FKRP, PABPC1, LOC105374593,
WDR91, SRRM5, TSPAN1, RNU1-52P, ITGB4, BNIP3, CREB3, KCNN3, TSLP, AL121796.1, GTF3A, ARFRP1, FTSJ1, OR4K15, AC074044.1, MSH2, USP2, PPM1J, AP002478.2, ENSG00000273137, EIF5A, MATR3, AL360157.1, SLC25A6, ZNF787,
ENSG00000235297, PTMA, KCTD5, PTDSS1, TPR, PPP3CA, ARHGEF26-AS1, MAP4K3-DT, BRAP, MAGOH-DT, COPRS, CANT1, DOC2A, MAGI1, NAIP, SPECC1, MPG, STEAP2-AS1, BAIAP2-DT, CCDC138, RAC2, ENSG00000259307, OSBPL5, HMGN3, CYP2D6,
TP63, GHRHR, MIR100HG, BIN3, HEXIM1, BBS2, ENSG00000261226, TLR5, LINC00336, IGLL5, LOC101929372, GOLGA8A, ENSG00000141858, RHEB, DPRXP3, AC009309.1, KCNF1, ENSG00000224888, RHOQ, C1QBP, GSDMD, NFAT5, MIR191, TRIM46, PLEKHH3,
DUSP15, MYO6, DPY19L1, TAOK1, UBE2C, CMIP, ENSG00000282870, ENSG00000242527, PCNA, THAP5, METTL18, NKTR, EHD3, LAIR1, RPAP1, ENSG00000256248, PPM1L, DNAH1, NKILA, ENSG00000254348, TRERF1, AC133106.1, MILR1, CBX3P2, STIMATE,
MYNN, CCDC9, ENSG00000227028, ENSG00000250587, AC027018.1, ENSG00000259115, PRSS59P, DAPK2, TTLL10, NECAB3, CFAP43, AC090826.2, AL591222.1, LRIG3-DT, GPR39, ENSG00000206090, MCRIP2, CSAD, SPTB, FANCL, LOC115308161, AC107884.2, TUBA1A, MIR5189, ERH,
FOXM1, USF3, SNX15, CLPTM1L, NEDD8-MDP1, SLC30A5, CEBPB-AS1, NPTXR, PIK3C2B, ZNF250, C17orf58, ENSG00000249320, MIR3681HG, STX7, MAN1B1-DT, OTOP2, RAMAC, IL18R1, BTN3A2, AP1B1, DNAJC8, OVOL1-AS1, DNMT3A, AC010327.5, RAB1B,
RNU2-25P, AC021491.1, ZNF394, SCIN, KIAA1143, ENSG00000245694, ENSG00000229715, IGLJ4, BTRC, PTCH2, ENSG00000283023, MS4A7, OPA1, ENSG00000267261, POLE3, KMT2E, SMAD3, PRANCR, TMLHE, LOC391713, RNU6-268P, PDZD9, MYH11, GCLM, RGS12,
CTSG, POLRMT, MED14, BPHL, POM121, PNMT, AC011990.1, RPP38, CASC11, MAP3K13, PLEKHO1, ENSG00000266604, RASEF, ZFAND3-DT, OXTR, CTBP2, ENSG00000224579, DGKZ, ANKFY1, PLEKHA3, ENSG00000267699, SLC9A7, HAUS4, FADS1, CPEB2,
MIR3613, EDARADD, CC2D2B, MKNK1, AL137078.1, CACNA1E, FIGNL1, IQGAP2, RUNX2, PLD4, IRX5, DPH6-DT, GDF5, H1-5, BLK, ZNF696, MRPS21, MTERF3, ENSG00000214244, JPH3, SNX24, FABP5P3, RPL29P2, LRRC14, SLC22A5,
ZNF80, TSR3, TBC1D2, SCMH1-DT, THOC1, DAPL1, PLPP5, BTLA, ANKRD65, MPHOSPH9, AP5M1, ENSG00000151327, NUP43, LST1, MRPS31, NME1, WDR46, HSPA5, COPB2-DT, ENSG00000240050, LCP2, COMMD2, CTNNB1, SLC38A5, SLC2A1,
FERMT3, RNU1-108P, POU2F2, C2orf69, PLA2G4D, ZNF750, WNK1, ENSG00000232467, ENSG00000258999, RUSC1-AS1, KCTD11, LRRC46, KIF15, TDP1, ENSG00000220256, ZNF814, TRAPPC2, RHPN1, GNL3L, ENSG00000223401, OPA3, SUPT5H, ERP44, ACVR1B, ENSG00000274086,
AC090164.3, EBF1, ENSG00000213058, SLC41A2, WWC1, LNCATV, OCSTAMP, TARBP1, XKRX, TLK1, TIPRL, SCO2, FANCM, ELAPOR2, ODF2, AC073896.4, ENSG00000229921, CRIPT, LINC02532, ZNHIT3, ABCA2, STT3B, SCRN3, SLC7A6OS, LILRB2,
PABPC4L, NHSL3, C1RL, SCAMP3, ENSG00000165121, CSTA, EVI2A, JAG1, PLEKHM3, ELAC1, ENSG00000271040, NAGK, ANKRD33BP1, SYCE1, LOC124900246, AAAS, DENND5B-AS1, TXNRD1, ACP3, LNP1, PRSS23, AC007663.3, OGFR, TRAPPC4, AC129492.2,
NSUN6, VSIG10, GSEC, AC108136.1, KRAS, DCHS2, GPAT3, PHACTR2, CACUL1, CD72, SPEG, WRN, AL391704.2, AC123595.2, AP003031.1, PRECSIT, MTX1, CLCN6, CHROMR, EXOC3L1, PANX2, ZBTB11-AS1, PTOV1-AS1, SARM1, ENSG00000272081,
ZNF83, PSME3, TMEM183A, PRKDC, MTUS1, DUSP16, MEGF6, ENSG00000257343, KCNH3, TOMM6, SHMT1, MIR4258, WDFY1, ENSG00000266932, NPHP1, LIPA, CAV1, SCN5A, NUDT7, IGLV1-40, RPS11P4, IL1R1, EIF2AK1, CTIF, RPL36AL,
FRAT2, DBF4, ZNF316, AP001189.4, PIGB, PJA1, ACOT7, F12, LOC124904890, CLSTN3, ENSG00000259664, RBL2, FRMD6, LINC02259, FGF10, APBA1, AC242426.3, ENSG00000182621, GARIN3P1, ENSG00000240790, NCKIPSD, SEMA3C, ST3GAL6, IL6, EOLA1,
LINC01087, KIF4A, ITGB2-AS1, RPS3, SNHG20, PPP1R12A, MGLL, PRDX5, PIPOX, CEP83, ING1, ENSG00000278982, ENSG00000250344, AL356859.1, MPHOSPH10, HSPB6, LINC01778, GPR34, MED23, PIEZO1, HNRNPLL, LTV1, LYSMD3, SYCE3, UPF2,
PIP5KL1, GOLGA1, ARHGEF9, MIR4710, GNPTG, AC007463.1, FOXS1, COPG2, CCDC91, PLAC8, GLCE, MTMR10, TTLL12, ENSG00000259064, GEMIN7, MICOS10-DT, ENSG00000254843, H2BC6, ZNF232-AS1, LBH, UNC13A, ENSG00000230183, RNU6-735P, GRIN3B, CACNA2D4,
USP3, PCDH10-DT, NT5DC1, ZC2HC1C, ENSG00000267059, DZIP1L, NCK1, VPS37D, RTN1, ENSG00000278928, NIF3L1, ALPK2, MIDEAS, LINC02537, RPE, SAP30BP-AS1, ENSG00000238279, MRPL34, LINC01132, MIR3678, BLOC1S6, AP001062.2, CTSZ, H2BC18, NENF,
TMEM165, BEX3, CBX8, HMGCL, HMGCS1, ENSG00000224786, RHNO1, BICC1, ACOXL, ASAH2B, DRD2, ENSG00000229485, UBR4, TPRXL, ENSG00000186854, EMC1, ATF4, LINC01227, COL4A2, JARID2, LINC01409, TRAPPC9, MINDY4, NHERF2, ENSG00000278886,
AKAP7, CPED1, MELK, UAP1, AC073464.1, MRPL44, SLA, ENSG00000258230, LINC02756, LINGO1, AC135178.6, SLC27A3, ENSG00000280104, FAM174C, FUT6, RHOT2, NEK2-DT, PLXNB1, TMPRSS7, MTAP, CRNKL1, LAP3, ENSG00000258186, RPL23AP82, EMC6,
ENSG00000273472, SLC35F2, KDR, TBL1X, F8, MRGPRX6P, ZBTB40, AC113391.2, TEN1-CDK3, ELMO2, AQP3, RRBP1, PEX10, RGS18, TENT4B, AC090630.1, RTL10, ARL2BP, AC010198.1, UROD, PIK3CA-DT, ENSG00000260031, SLIRP, STARD13, PJVK,
AL157371.1, AC021422.1, ADD3, GUCY2D, LINC02316, KRIT1, ENSG00000229647, HERC2P9, PRSS30P, SIPA1, MRPL42P6, PLCXD2, ARHGAP33, AP3B1, AP3M2, GCFC2, CHMP1A, DIS3L2, B3GALNT1, DNMBP, LINC02851, RUSC1, GPR19, ENSG00000225719, PITPNA-AS1,
KLK1, ENSG00000261427, CPEB1, ENSG00000260572, IGSF10, ZFAND2A-DT, HRAS, GNAS, AARS1, ENSG00000245112, NMBR, USF1, AARD, ARNT2, PWWP3A, SEMA3B, FBXW7, PCDH7, GLTP, CXXC1, LINC00543, AL844908.2, ZSCAN20, ADGRL1, TFPT,
COPA, ENSG00000179362, ZNF860, SLC16A14, SLC27A1, NCF4-AS1, KIF13A, ATP11B, IL31RA, ENSG00000214900, ARNT, FMO1, SPIRE1, KCTD1, GALNT9, ALAD, DNER, NFIX, ENSG00000271099, MYO9A, PRUNE2, ENSG00000262879, CCDC62, CHCHD2P1, ST3GAL4,
LINC00886, PSMA1, PPIH, AC016229.1, IGFBP6, APBB1IP, LRRIQ3, AL121761.1, PECAM1, AC079610.1, CXCR6, ENSG00000265257, ADCY7, EXOSC8P1, ENSG00000231991, YIPF2, OMA1, PATL2, IDH1, MAST2, SARS1, YWHAQ, KBTBD2, GSTM4, CPAMD8,
TRAJ54, TRPM8, ENSG00000268279, LTN1, SDHA, ENSG00000279407, MUC5B, ZNG1E, ENSG00000224093, ITGAM, NOA1, RFX3, LIG1, NUDT16L2P, NALT1, ENSG00000255921, TSR1, ADCY4, SDHD, ENSA, ENSG00000111850, FAM53B, UXS1, CAMTA1, CHAC2,
SLC30A4, AC008808.2, SPATA7, KAT7, ZNF484, AL353803.4, EFCAB6, YWHAE, UBOX5, UBE2V2, FXYD2, SEZ6, CEP85L, TM9SF2, LIAT1, FCMR, SEL1L, ENSG00000272277, HDHD2, ZNF470-DT, ZBTB5, DDX19B, MYBL2, LINC02608, ENSG00000228274,
KAT6B, AL121790.2, MAPRE2, AC012615.1, MANF, AP002893.1, DUS2, BLTP2, BCRP8, RN7SKP103, C6orf118, HSF4, ENSG00000216621, PAG1, CTXN1, LOC107985020, RNU6-1299P, ENSG00000279340, AFF2, GNG5, RPS15A, ENSG00000226472, ENSG00000226072, SLC15A4, VPS11,
CEP85, AGBL5-AS1, AP000879.2, ENSG00000272931, ITGAL, UBC, POC5, TMC7, RNF180, ENSG00000280852, NUDCD1, ENSG00000255065, SLC9A6, IRF8, DCLRE1C, MAP3K1, NDFIP2-AS1, SLC9A3-OT1, RN7SL784P, CBFA2T2, LOC100419293, ENSG00000230155, WDR55, CBX1, LOC105372990,
RASL12, FPR2, PDGFA-DT, SLC7A3, NR1H4, ENSG00000257221, MMADHC, PCDHGA10, EFR3B, MLH1, MSL1, RN7SL209P, ENSG00000230385, COMMD10, AL132796.1, LRP10, PSMD14-DT, FHOD1, AC138932.2, RNF43, SPINT1-AS1, AC091849.2, ENSG00000229390, PDXP, PABPN1,
ENSG00000234142, TRAM1, MRPL40, CT62, CASC2, LOC102724159, PSMG2, DDX43, ARHGEF18, PNPLA6, REEP6, POMGNT1, LYST, SENP2, FAM177B, ZNF629, USB1, LINC02043, SCML2, AC015726.2, ACAD11, RNF170, ENSG00000226767, TMEM126B, QTRT1,
NFATC3, SDCCAG8, ADHFE1, ZW10, ENSG00000278020, SKAP2, PTPRF, AL450468.1, EFCC1, AC073046.1, MIR6853, ENSG00000223725, NUMA1, SCARNA16, SNORD84, KBTBD13, CTAGE14P, ENSG00000205622, PGAP1, FAHD1, DAG1, NOC4L, ACIN1, RNU6-678P, DCXR,
WDR31, SHB, RAD51B, STC2, AC026726.1, IL10RA, ENSG00000283251, ENSG00000274740, CFAP58, AC005332.6, ZGPAT, HPS6, GPR18, ENSG00000203761, ENSG00000279140, TCEAL1, RFK, PPIL4, ATP6V0A2, PLA2G7, IFNLR1, ENSG00000269533, ARIH1, AL139099.4, TRPM2,
ENSG00000244513, VAT1L, NCOR1, TP53INP2, SPTY2D1, SAT2, EPHA1-AS1, POLD4, ST3GAL1, PIP4P2, PPEF1, AC005544.1, RNF212, XYLT2, TBC1D25, AC011410.1, NDUFA6-DT, COX19, TMEM185A, OTUD7B, LOC101928748, GRID1, RPL5P7, DTNA, RASA1,
KDM6A, ENSG00000214646, ZC4H2, ENSG00000235790, ENSG00000232983, ENSG00000230832, LACTB2-AS1, DPYSL2, PDXDC2P, BBIP1, ENSG00000232756, GSDMA, ENSG00000225511, EYA3, UXT, LOC100131785, MEMO1, GRID2IP, WIPI2, UQCC1, RNU6-1110P, LOC122526780, H2AZ2, POC1A, E2F3,
OTULIN, GPT2, ZHX3, AC004069.1, HSPA4L, ENSG00000235420, AC004542.1, YIPF7, UBALD2, SLC49A3, IMMP1L, MTF2, ENSG00000267472, CADPS, LINC02947, MIR5700, CTSB, ENSG00000258197, MTRF1, ENSG00000260584, C5orf52, MCPH1, NUP133, OSTCP1, KLC1,
AC004471.1, C15orf61, ZFYVE19, BNC1, SMARCA2, HMGB3P31, USP19, ENSG00000237352, ALYREF, CASTOR3P, CFAP20, TRBV29OR9-2, MS4A14, LINC02777, CXCL2, DYNC1H1, PCNX2, PHKG2, DLX5, ACTR10, MIR613, BCKDHA, HDLBP, ENSG00000244879, CALD1,
LINC02028, NACA4P, ENSG00000273812, MED7, ICA1L, RIT1, VTI1B, KCNMA1, MTCYBP37, RNU6-1262P, AC104123.1, SEC63, LRRC37A15P, ENSG00000243696, RNU5F-7P, CLN3, DPM2, MSANTD2-AS1, KLHDC8B, ZNF343, ENSG00000279939, HLF, ENSG00000232599, CFL1P1, LYSMD1,
RGS9BP, L34079.2, EPCAM, SMPD4P1, SMAD2, TP53I11, ADGB, MED12L, ENSG00000186448, C5orf24, DEFB130D, ALG13, RBBP6, LINC00261, SNORD45C, ENSG00000234568, DENND4C, KCNK10, MAP7-AS1, ENSG00000275033, KLF10, AL049594.1, TMEM265, SMC1A, RASGRP1,
ARPC1B, AC005746.2, CD53, ZNF616, ENSG00000235084, TBK1, SLC16A6, RUFY3, ENSG00000260874, HUNK, GLRX5, AC007493.2, LINC03009, MLH3, LINC02168, COL4A4, MIR1205, ENSG00000272297, HNRNPK, FBXW5, ENSG00000260219, ALMS1, ENSG00000239911, ANKHD1-DT, LMO3,
NUDT11, CYP26A1, HLA-B, MARCHF8, NDUFA13, AC110792.3, PCNX3, N4BP3, DBT, STAG2, WDTC1, ENSG00000253966, ENSG00000259498, LOC100996437, SRSF10, RNU4-41P, ENSG00000226200, DSTYK, ZNF653, PFN3, PTN, HK2-DT, ABCA6, IFT74-AS1, MMP25,
ZFX, MTCYBP18, ENSG00000272146, SLC41A3-AS1, SDHAF2, ENSG00000272273, ENSG00000258568, AC061961.1, AL138895.1, HEMK1, ZDHHC23, AC008662.1, OR1X1P, LOC124900410, RHBDL3, MIR3153, CCNA1, ENSG00000260899, SPNS1, MIR31HG, TTBK2, ENSG00000251435, EZH2, ETHE1, TBC1D16,
ARL17A, HIGD2A, LINC00494, FAM13A, IL40, ITPKA, HIP1R, CAPN14, ARPC3, ZSCAN30, SCAF8, SERHL2, TOLLIP-DT, LINC00602, NAV3, ASTL, CD163L1, FXR1, AC099541.1, CKB, NFKBID, SIRAL2, SCN1B, DOK2, TSLIG1,
KCNH1, PCDH18, LYSET, DAPP1, ENSG00000259370, TADA3, MTX2, CMAHP, TTC19, SIK2, NVL, ENSG00000224632, PACSIN2, BCL11A, ENSG00000283436, LOC127814295, STAT4-AS1, SLC25A21, AC008738.1, RNU6-1309P, ORMDL3, NFE2L1, TRMT10A, BICD2, MMRN1,
PRKAB1-AS1, CDC37, FAM111A-DT, TMEM18, RAB6A, MRPL20, BBS4, INPPL1, ST8SIA5, SNORD114-19, DIAPH1, ENSG00000260000, RCN2, RDH13, ENSG00000248334, ENSG00000184617, ENGASE, TAB1, IKZF4, AL451085.1, TVP23B, CAMKV, RNVU1-31, AL358115.1, Z82214.1,
LINC00856, CBLL1-AS1, STK17A, PLXNB3, APBB1, STRN, SARAF, RAP1B, MRPL21, PSEN2, MIR4522, ERRFI1, KBTBD8, OXLD1, TMEM131, TPGS2, LRIG2-DT, ZNF584, VRK1, CDCA7, AC092839.2, CYB5R1, MRM3, ZDHHC11B, TRAJ59,
AC008763.1, ZNFX1, ENSG00000276685, SETBP1, PPP4C, ENSG00000229068, RPL35AP29, TCF7L1, CFAP184, ANKIB1, DLST, RO60, TYW3, SCAND3-AS1, PIK3CD, ENSG00000273340, APOBEC3D, TRAF3IP3, MED22, GAD2, ZFP36L2, ATOSA, RAPGEF5, TNFRSF9, CKLF,
MCF2L2, ENSG00000139323, C2orf92, METTL9, SRP54, RPL3, ENSG00000250801, DISP2, RPL17P27, TIMP2, ZNF75A, TRMT61A, SYTL3, ENSG00000272789, KCTD12, AC135048.3, MIF4GD-DT, DIMT1, AP2A1, TAF1, VCAM1, RN7SL160P, LINC02709, WSB1, TMEM277P,
ENSG00000214534, USP37, LINC01686, CDR2, AC022098.4, TUNAR, SERPINF1, SRSF3, RPL35A, NQO1, BTG2, TMEM203, MEA1, SDHAF3, DDC-AS1, ASL, TRAJ17, MAGT1, TBCCD1, CRAT, ADAT2, NUBPL, ENSG00000228612, MAP3K4, BHLHA15,
PTPRM, HERPUD1, RETN, FLVCR1-DT, SGF29, AP003774.1, KLHDC9, CSNK1G3, DHX30, CNGA3, SAFB2, ENSG00000278400, PAK3, ENSG00000263934, PPWD1, SH2B1, SYAP1, FMC1, LMBRD1, FGGY, DAD1, AGBL5, AC141586.3, CENPT, VPS52,
IRAK3, GATM, ARHGAP26, ENSG00000252719, C1orf159, ENDOV, ENSG00000259863, IFT52, ADGRB2, ATF6-DT, PPA1, DNAAF1, LINC00926, GPCPD1, TONSL, GABARAPL2, ENSG00000225055, AC068675.1, STUM, PLCB2, CFDP1, LOC124903667, SFR1, LOC284788, HS6ST3,
HILPDA, PEX19, LOC105371279, AC020978.4, MIR1255B1, LOC124907890, ASIP, ATG9A, TEAD3, HIST1H3B, MORN5, DHRS9, HMGXB4, DDX59-AS1, MED10, UMPS, CC2D1A, ENSG00000259347, ENSG00000271707, ENSG00000273299, TMEM65, DNAJB11, ZBED5, OR2T4, FBF1,
AP003555.2, H3C12, GLO1, LOC105375878, RPL7, CROCC, ENSG00000232504, OR4K8P, ENSG00000279748, KCNH6, TNF, TJAP1, LINC01013, ABCF3, TRAV13-2, ENSG00000278999, TMEM106A, INIP, RN7SL692P, TUBA1B, ENSG00000228288, CDKN1A, CCL28, DDHD1-DT, CDCA2,
B4GALT1, RND3, ENSG00000269622, AP001267.1, RCE1, RNU1-1, MBD4, ZDHHC20, ENSG00000204584, MIR933, MIR3199-2, EIF2S2, WDR13, LINC01602, NSMCE1, CCND1, HECW1-IT1, ZNF396, SDF2, MEF2D, MIR375, CALB1, LRRC63, MYBPC2, PSMB1,
PCDH9, PCNX4-DT, CALHM3, THOP1, VWCE, ENSG00000242770, SBF2, MUC17, LMF2, H4C4, EPN3, HCFC1-AS1, SRD5A3-AS1, RASAL3, ENSG00000258957, FRMD6-AS1, ADRA1D, LOC101060199, KCTD16, DNASE1L2, TAB2-AS1, STKLD1, ENSG00000271421, ENSG00000226440, ENSG00000234265,
EIF1AD, TTC12, CLCN7, TBC1D3P1-DHX40P1, OBSL1, UGT3A1, GNA15, LIN7C, ZFAND1, LOC101927588, ACOX2, HOXA1, MIR758, ZSCAN22, SMIM5, CHKA, CITED4, PHC2, RSL24D1, ENSG00000259570, PLEKHA5, ENSG00000267174, ENSG00000258623, ENSG00000204060, DCPH1,
H3P36, LOC107985532, SORL1, GORASP2, RTEL1, HBP1, ROGDI, TEAD2, IVNS1ABP, MIR6737, AP4M1, HMBOX1, LOC100421259, FUZ, CEP57, ENSG00000225613, CCDC82, MAFB, LINC01587, VAV1, ACYP1, SMG7, ENSG00000271380, SLC16A2, PCNX1,
USP24, BRME1, EIF4A3, CENPL, AL352984.1, AL365330.1, NAPG, SLC31A2, LINC00619, MAPK7, C8orf33, EMSY-DT, PTPN18, AC051619.8, ENSG00000277324, SOD2, ITGB1, DCTD, IFT88, DNAJC19, AP2S1, KDM3A, AC074212.1, CRAT37, MAP4K1,
CLSPN, SNAPC5, SOX7, PSMB2, ENSG00000277718, AC022509.3, TNPO2, ASB6, BLTP1, MINDY2, ENSG00000233058, RPL36AP38, MIR6819, DNAJB9, CLK1, EPHB1, ENSG00000260165, DBP, ECI2, H2AC21, GAA, OGFOD2, ZNF503, GOLGA8B, TOB2,
LOC400622, HADH, COX15, MDFIC, ZNF175, DDX49, ABCG2, AC012306.2, AC008522.1, RHOH, CDC42, HCN1, TTC28-AS1, NRXN3, RPS20P20, PKN2, H6PD, PAIP1, SKA1, NDUFB6, CCAR1, AK8, MBLAC1, IL1RN, CCNF,
EFTUD2, GALC, LOC124905119, POLR2I, TRIB3, DMTF1-AS1, PRPF39-DT, AL138918.1, GABBR2, ZIK1, PPP4R3B, ENSG00000239926, PLEKHG2, RGS3, MIER3, PDLIM1, KDM5C, ASCC3, B4GALT5, PAQR8, COASY, SYNE1, MCM4, ZNF18, RNU1-93P,
KRTAP5-5, PTGIR, SAR1A, TMEM255B, ALDOC, LINC01826, LY6G5C, LOC102724594, RPL23AP62, MRC2, AC105393.1, ABHD15, STK32C, KRT18P1, HMMR, CCDC169, AC069209.1, ZNF714, FAM217B, MRPL1, MRPL28, EIF2D, ENSG00000283138, SLC29A2, TP53BP2,
CFAP126, TBC1D31, LINC02363, ENSG00000226864, MIR3181, ZNF572, OSBPL11, VARS2, CDIP1, SNHG19, IRS1, TXNRD2, TAMALIN, MRAS, SSR3, SNX5, STPG1, PINX1, ENSG00000280362, WDR33, ENSG00000250966, RCN1, ATP6V1B1, MTERF4, SLC2A4,
SRRT, GGA2, PIK3R5, LCN2, PFN4, RNGTT, BCAP31, VTN, TAF4, NUP210, WDR5B, PRRC2B, FPR1, ZNF22, SEPTIN3, TIGD7, AMIGO3, AC073842.1, P3H1, LIPC, GPX4, TMBIM6, FST, NPM2, ENSG00000231547,
NPNT, SERPINA5, UGGT2, ENSG00000250629, CD55, ENSG00000256594, RPS12, TC2N, ASS1, CFAP61, ASCC1, SNTB2, HPCAL1, ENSG00000257921, LINC00589, MYO5B, SRGAP2B, AC087620.1, ENSG00000176933, ENSG00000228007, ENSG00000257135, KRTAP12-3, HMGN2, TNNT2, BCAS2,
ENSG00000235010, MIR589, ZNF547, RIOK2, COQ10A, ZBED3, HGFAC, ENSG00000231031, JAZF1, COLCA1, AC107241.1, TXNDC15, HSD52, BNIP2, AL138831.1, ZNF671, PCDH1, VTRNA1-2, CPAP, HSF1, ARMCX5, SLC26A8, BATF2, FRYL, SRCAP-AS1,
PPP3CA-DT, ENSG00000258863, ENSG00000261882, ENSG00000260081, TCF19, AC020551.1, CACHD1, ESR1, AC098828.2, H4C2, AL121759.2, ENSG00000267179, EXO1, RTL6, FMO2, NDUFS4, ENSG00000257512, SLC25A15, AL358473.1, ARSD, MRS2, RFNG, SNRPA1, SUPT6H, AC005899.6,
TMEM79, REPIN1, DEPDC1, CDC73, CPLANE2, ABCB10, IHH, APOL2, RAB26, WBP11P1, SLC43A1, ENSG00000214826, LOC101929130, SLC14A2, CD160, VANGL2, RDX, ENSG00000224311, FKBP9, PHLPP2, ENSG00000258773, AC100778.3, GCLC, SNORD125, AC104564.2,
YY1AP1, MTFR1L, NFXL1, TRAJ18, PPM1E, CACNA1G, PPP1R12C, ABCD4, AC005696.1, FNDC3A, LOC100132078, ZDHHC18, ENSG00000224467, MIR4492, SLC7A7, KLHL24, ENSG00000198106, INTS14, ENSG00000234509, PSMD7-DT, PTPN12, GMEB1, ASF1B, PTPRN, DERL2,
AL133346.1, MIR329-2, SNAI2, ANKRD20A18P, ATP1B2, IGHV6-1, LOC105369728, ATP11A, SDS, TFG, SIGMAR1, SPATA13-AS1, NAF1, TOX4, DNAJC13, GLRX3, AC015912.3, IARS2, C11orf24, RNU6-289P, ENSG00000271333, AC127002.2, PHF13, PPP1R13L, SNTG1,
ZBTB44-DT, GJC3, MRPS22, ENSG00000257327, PTGS2, SLC9B1, NKG7, GPC5, MIR6860, AP006287.2, TLDC2, SPATS2, SYNM, CPE, JADE1, NEK10, ENSG00000228211, RINT1, BTD, ENSG00000268267, C10orf95-AS1, ENSG00000260338, AC121764.1, MINDY2-DT, ENSG00000267852,
UBE2D4, PIK3AP1, MIR301B, ENSG00000231154, AC084398.2, ENSG00000279602, TRBV27, RAD51AP1, LEF1-AS1, AC090409.2, SLAIN1, EMC9, LINC00506, ENSG00000236200, MATN3, DDA1, CDC25A, ARL2-SNX15, FBXO28, ATP13A1, CLN8-AS1, CYC1, ENSG00000227468, CRTAM, WDR86-AS1,
DNAH14, BST2, PLPP3, TMEM121, LINC00682, IPCEF1, RPL41, AC016933.1, NRM, REC8, ATP6V0A4, KIF9, AMZ2P1, ERLN, ENSG00000224418, ZFC3H1, ATP6V1G1P5, PTPRS, ALG9, WDR87, TAFA2, PTPN11, KATNIP, RNF32, CCNA2,
MIR4500HG, ZNF710, PPIL3, KRTAP5-11, PLS1P1, EEF1B2, MIR1238, RPA1, MRPL14, POLR1H, LINC00479, HOOK2, ENSG00000281039, ENSG00000279821, LOC101927708, DCAF11, SLC12A6, CTDSP1, ENSG00000217447, GNAL, OR10AA1P, MYOM3, VANGL1, FGFR2, UNK,
CFAP157, DDX46, TJP1, CEP162, RFC3, CLNS1A, LOC100287808, TMEM222, PSMA5, PTPN6, ACLY, ENSG00000224372, TLE4, ST6GALNAC2, SLAMF1, GTF3C1, NDUFA10, EXOSC6, TSACC, ENSG00000255182, URGCP-MRPS24, IPMK, AC097532.2, KIAA0319, C16orf95
